Organism: Rattus norvegicus
Source: Alliance of Genome Resources disease annotations
Evidence codes: IEA electronic annotation

Associated genes (1):
- Mrpl3 (mitochondrial ribosomal protein L3): implicated via orthology, IEA based on MRPL3 (Hsa)

Disease: combined oxidative phosphorylation deficiency 9
A combined oxidative phosphorylation deficiency that has material basis in homozygous or compound heterozygous mutation in the MRPL3 gene on chromosome 3q22.1.
Identifier: DOID:0111472
Synonyms: COMBINED OXIDATIVE PHOSPHORYLATION DEFECT TYPE 9; COXPD9; MRPL3-RELATED CONDITION
Parent terms: is a autosomal recessive disease; is a combined oxidative phosphorylation deficiency
